Organism: Homo sapiens
Source: CellMarker 2.0
Tissue: Fetal kidney
Condition: normal

Marker genes (10):
- ADH1C (alcohol dehydrogenase 1C (class I), gamma polypeptide): experiment (PMID 30789893)
- AQP2 (aquaporin 2): experiment (PMID 30789893)
- CALB1 (calbindin 1): experiment (PMID 30789893)
- CAPS (calcyphosine): experiment (PMID 30789893)
- ELF5 (E74 like ETS transcription factor 5): experiment (PMID 30789893)
- GATA2 (GATA binding protein 2): experiment (PMID 30789893)
- KRT18 (keratin 18): experiment (PMID 30789893)
- KRT8 (keratin 8): experiment (PMID 30789893)
- PHLDA2 (pleckstrin homology like domain family A member 2): experiment (PMID 30789893)
- RET (ret proto-oncogene): experiment (PMID 30789893)

Cell type: Collecting duct & Ureteric Bud cell, Fetal kidney
Papers: Single-cell transcriptomics reveals gene expression dynamics of human fetal kidney development. PLoS biology 2019 (PMID 30789893)
